postsynapse organization
Rattus norvegicus, Gene Ontology annotations

A process that is carried out at the cellular level which results in the assembly, arrangement of constituent parts, or disassembly of a postsynapse.

Identifier: GO:0099173
Synonyms: postsynapse development; postsynapse organisation
Parent terms: is a cellular component organization; part of synapse organization
Child terms with annotated genes: postsynaptic membrane organization (34); dendritic spine organization (40); postsynapse assembly (24); postsynaptic specialization organization (55); postsynaptic cytoskeleton organization (36)
Aspect: biological process
Evidence codes: EXP inferred from experiment; IDA direct assay; IEA electronic annotation; IMP mutant phenotype; ISO sequence orthology

Genes annotated directly (10):
- Fzd9 (frizzled class receptor 9): involved in, IDA (occurs in glutamatergic synapse; occurs in hippocampal formation) PMID:27402827; IMP (occurs in glutamatergic synapse; occurs in hippocampal formation) PMID:27402827
- Cnksr2 (connector enhancer of kinase suppressor of Ras 2): involved in, IDA (occurs in glutamatergic synapse; occurs in hippocampal formation) PMID:24656827; IMP (occurs in glutamatergic synapse; occurs in hippocampal formation) PMID:24656827
- Actr3 (actin related protein 3): involved in, IDA (occurs in glutamatergic synapse; occurs in hippocampal formation) PMID:18430734; IMP (occurs in glutamatergic synapse; occurs in hippocampal formation) PMID:18430734
- Cd44 (CD44 molecule): involved in, IDA (occurs in glutamatergic synapse; occurs in hippocampal formation) PMID:27798233; IMP (occurs in glutamatergic synapse; occurs in hippocampal formation) PMID:27798233
- Iqsec3 (IQ motif and Sec7 domain ArfGEF 3): involved in, IDA (occurs in GABA-ergic synapse; occurs in hippocampal formation) PMID:27002143; IMP (occurs in GABA-ergic synapse; occurs in hippocampal formation) PMID:27002143
- Stk38 (serine/threonine kinase 38): involved in, IDA (occurs in glutamatergic synapse; occurs in hippocampal formation) PMID:22445341; IMP (occurs in glutamatergic synapse; occurs in hippocampal formation) PMID:22445341
- Stk38l (serine/threonine kinase 38 like): involved in, IDA (occurs in glutamatergic synapse; occurs in hippocampal formation) PMID:22445341; IMP (occurs in glutamatergic synapse; occurs in hippocampal formation) PMID:22445341
- Septin7 (septin 7): involved in, IDA (occurs in glutamatergic synapse; occurs in hippocampal formation) PMID:17935993; IMP (occurs in glutamatergic synapse; occurs in hippocampal formation) PMID:17935993
- Wasl (WASP like actin nucleation promoting factor): involved in, EXP (occurs in glutamatergic synapse; occurs in hippocampal formation) PMID:18430734; IDA (occurs in glutamatergic synapse; occurs in hippocampal formation) PMID:18430734; IMP (occurs in glutamatergic synapse; occurs in hippocampal formation) PMID:18430734; IEA
- Hip1r (huntingtin interacting protein 1 related): involved in, IDA (occurs in glutamatergic synapse; occurs in hippocampal formation) PMID:28663723; IMP (occurs in glutamatergic synapse; occurs in hippocampal formation) PMID:28663723

Genes annotated directly: involved in, ISO (5):
- Abi2 (abl-interactor 2)
- Adam10 (ADAM metallopeptidase domain 10)
- Arhgap39 (Rho GTPase activating protein 39)
- Itga3 (integrin subunit alpha 3)
- Wasf2 (WASP family member 2)

Genes annotated directly: involved in, IEA; ISO (4):
Dlg5, Dvl1, Lama5, Nrp1

Genes annotated directly: involved in, IEA (4):
Dnm3, Magi2, Actn1, Homer1

Further genes annotated to more specific terms (132):
Trem2 Glrb Prickle1 Sipa1l1 Mtmr2 Lhfpl4 Ctnnd2 Ppfia2 Nlgn2 Rer1 Chrdl1 Dgkz Dlgap1 Dock10 Myh10 Ephb2 Zfp365 Psd Ntrk3 Reln C1ql3 Dnaja3 Ephb3 Actg1 Nlgn1
Gphn Cntnap1 Dock7 Insyn1 Nefh Bcas2 Cntnap2 Pak3 Zdhhc12 Etv5 Dlg1 Actb Pick1 Nlgn3 Shank3 Shank2 Igf1r Mpp2 Git1 Rph3a Hspa8 Chrna7 Actg1l1 Nefl Ntng2
Cdc42 Nos1ap Shank1 Tanc1 Colq Kif2c Srcin1 Ezr Dip2a Frmpd4 Myo9a Itpka Dbn1 Itgb3 Slitrk3 Cdh2 Actn4 Syngap1 Cttn Rac3 Tanc2 Nrxn2 Gabrb3 Ppp1r9a Rock2
Myo5b C1ql2 Crk Adgrb1 Cpne6 Itgb1 Tmem108 Agrn Gria2 Dlg2 Wnt7a Enah Rac1 Ephb1 Epha5 Sh3gl2 Rapsn Pten Insr Ckap5 Camk2b Prmt3 Nptx1 Ina Farp1
Lgmn Csmd2 LOC102552318 Prickle2 Dlg4 Crkl Shisa7 Adgrl3 Lrrc4 Gdnf Arf6 Dlg3 Cit Chrnb1 Grin2a Ophn1 Afdn Htr1a Nrxn1 Lrp4 Actbl2 Arf1 Arhgef7 Lrrtm4 Dbnl
Cadm1 Abl2 Musk Hdac6 Nrxn3 Actn2 Apoe
